Set: slc22a5
Species: Homo sapiens
Database: Harmonizome dataset GeneRIF Biological Term Annotations
Description: solute carrier family 22 (organic cation/carnitine transporter), member 5. Polyspecific organic cation transporters in the liver, kidney, intestine, and other organs are critical for elimination of many endogenous small organic cations as well as a wide array of drugs and environmental toxins. The encoded protein is a plasma integral membrane protein which functions both as an organic cation transporter and as a sodium-dependent high affinity carnitine transporter. The encoded protein is involved in the active cellular uptake of carnitine. Mutations in this gene are the cause of systemic primary carnitine deficiency (CDSP), an autosomal recessive disorder manifested early in life by hypoketotic hypoglycemia and acute metabolic decompensation, and later in life by skeletal myopathy or cardiomyopathy. Alternative splicing of this gene results in multiple transcript variants. [provided by RefSeq, Apr 2015] (NCBI Entrez Gene Database, 6584)
Set type: biological term
Association: gene-biological term associations from literature-supported statements describing functions of genes
Measurement: association by literature curation

Genes (5):
- ETFDH (electron transfer flavoprotein dehydrogenase)
- KIF3A (kinesin family member 3A)
- NOD2 (nucleotide binding oligomerization domain containing 2)
- SLC22A4 (solute carrier family 22 member 4)
- SLC22A5 (solute carrier family 22 member 5)
